Organism: Mus musculus (genes given as human orthologs)
Source: Harmonizome dataset JASPAR Predicted Mouse Transcription Factor Targets 2025
Set type: transcription factor
Association: target gene-transcription factor associations predicted using known transcription factor binding site motifs
Measurement: association by computational motif search

Genes (2500):
SPIN2B SYCP3 VN1R5 PRAMEF7 DEFA6 PRL H2AL3 OR5P2 IFNA7 OR4C15 OR8K3 ZNF34 OR5B3 TAS2R14 ALYREF CLDN34 OR4A16 KRTAP4-5 SSX4B MRGPRX1 OR8G5 CYP3A5 EIF1AY SPOP ZNF429
CSTA KRTAP4-3 KRTAP10-11 KLRC1 OR8H3 OAS1 OR5T2 KRTAP13-3 OR5H15 GBP6 OR5AN1 FBXW12 OR7G2 OR10AG1 SLCO1A2 SULT2A1 OR2AG2 PCDHB5 MNDA OR14A2 OR52R1 SIRPB1 SERPINA3 MAGEA10 GIMAP6
CES1 CHIA OR10A3 OR7E24 RNASE3 OR2T5 OR4D10 OR5D3 OR52N2 OR4B1 TRIM5 HSD3B1 AOC1 LY6S CES2 GZMB NLRP9 GSDMC RBMY1D OR2H1 ACOT1 TAS2R13 OR52P1 SERPINB9 CD300LF
PLSCR1 OR3A1 ANG SLC22A9 SERPINB3 OR8D1 VN1R4 OR4C46 TAS2R10 OR14C36 POT1 MAGEB18 H2BC13 FPR2 POTEA ZNF845 OR4X2 OR7G1 ZNF780A FAM9B NLRP4 OR2Y1 OR6C76 OR7D4 OR5L1
TAF4B DNAH7 SPATA31F1 RNF7 OR4K2 OR10H2 DEFB132 OR2AK2 TRIM43B CLEC2D OR4C16 OR52E6 ZNF775 CYP2A7 CD200R1 UGT1A7 SENP2 ISCA1 OR9I1 OR5AC2 OR5F1 PHTF1 PLCXD2 DNAJC11 GBP4
SMIM31 OR6C1 OR5D14 DDI2 MMP12 RAB18 BCL2A1 OR2L13 PRR23B RNASE6 SGK3 MAPRE2 TMPRSS11D CCDC116 KIF4B H2AC4 PCDHGA7 PNKD SGO2 GCG CYP4F12 IFIT3 GLIPR1L1 TLR6 MUC15
H4C15 OR5M1 PKD2L2 EPHA7 H2AC21 KLK6 ZNF724 CEP112 SLC38A1 TSC22D4 FMO4 RORA OR4C45 CRISP2 GALP H2BC4 AADACL4 APOL3 LILRB5 MSANTD5 TECRL KCNH8 CATSPERG TMEM156 SELPLG
A1CF DIPK1C ZBTB17 FAM107B HAVCR1 MYCT1 SEMG2 RABL2A DYSF ZC2HC1A ZDHHC18 LDB2 OR8D2 MTRF1 SERPINB6 MMP1 PTPRQ ATP5MGL RCAN1 MAPKAP1 POLR1A TMT1A CDC5L RNF122 MAPK14
CRISP3 ADD3 OR13A1 AKAP4 OR10D3 OR12D3 ZPLD1 OR51F1 PCDHGA5 MTHFD2 CXCL3 PTPRU PCDHA2 OR10G9 CBR1 LOC107987479 MAGEB16 TLR4 OR2A5 NUP133 RNASE1 OR8B3 CLEC4C RBM41 WDR43
GSAP VPS36 OR9K2 CNGB3 CLRN1 PPP4R3C ARMC3 CDH20 SMIM26 OR2AP1 CTSO BOLA1 ANKRD37 GUCY2F DRD3 ATG4A RDH16 WDR18 KRTAP4-1 RAB33B CXCL10 ERMARD DYNLT2 EBAG9 MGAT4C
OR51B6 HSPB6 FGF13 RAMAC CACNB2 SPAM1 SCN4B ASB11 CR1 PZP OR56A4 CCDC15 MICA CNOT11 OR5P3 OR11H7 MSTN PDZD2 MGST2 ZNF212 FXYD1 LRTM3 FAM234B FSBP RPL15
ZNF260 MAML3 LRR1 GPER1 SOCS6 KIR2DL4 PDE1A MYSM1 PEX7 CCDC198 OR4K1 XCL1 IBA57 OR56B2 CETN3 OR10Z1 BAAT CDC7 MYO1E NRAS HLA-DMB UBL4A PRDX5 XIAP OR4F15
CCDC150 TMEM81 TMEM183A SYNRG ATAD1 NEIL3 PRKD2 LDHA FBXL2 CREB3L3 BRMS1L OR2A1 AHCY MAGEB6 SREK1IP1 AQP9 MBD3L1 TAF9 OR6F1 CCDC70 FGFR1OP2 HMGXB4 RNASE7 OR11L1 CYLC1
ANXA10 PCDHGA9 MAGIX RPL29 AGXT SCG2 PLPP3 ZNHIT3 TMA16 SLC19A1 SLITRK6 SNX9 DSTN TENT5D MRPL13 MTERF1 VWA5A HLTF NOX3 OR4C12 SLC25A38 CCR9 MBIP SELENBP1 OR2T1
KRTAP3-3 OR56B1 CLASP1 CNGA4 SLCO1C1 MYO7B B3GALT2 ASB13 TCIM BPNT1 OPRM1 CLCA4 TRPV2 EPS15 C1QTNF1 PTPRB GPR87 PCDHA9 P2RY6 OR5I1 PLAC8L1 PARD3 LPIN3 CDH17 ERCC5
USP53 TAF1B GALNTL6 TBC1D9 EIF4A3 CLEC10A PUS10 SPCS3 DNMT3B RETNLB DCAF8 ADH7 TTC32 ANAPC4 COQ9 CIAPIN1 TMPRSS11A BLTP3B IFT88 ADCK5 FGL2 BIN2 MYH1 OR5M8 AKR1B10
RPAP2 NPY1R RNASEH1 SNRNP27 OR6A2 GJE1 METTL9 GRIN3B NUP42 ZNF800 MAB21L1 PAX5 MAP3K8 OR8B12 AKAP3 AKAP7 PROSER3 MCM4 MACC1 TAS2R46 KCNK13 PINX1 NDC80 LRRN3 JTB
VPS41 EHBP1 SERPIND1 WLS GNG11 OR1B1 OR10Q1 RBMXL1 CYFIP1 AEBP2 FGB OR2AJ1 CCR1 OR4C11 C1QTNF7 OR2D2 ZNF239 RNF24 ENGASE CCDC88B SLFN12L TPST1 LRIF1 CCDC180 SIAH1
TAAR8 PPP2R1B NLRC4 LPAR6 CPAMD8 PDSS1 SERPINA1 BRCC3 ATG2A MYG1 CDC34 DMAC2 COL8A1 NOX1 OR4E1 CDK2AP1 CPPED1 TOMM20L STYX OR52A5 SEC24C DHRS7 HACD4 SMIM10L1 RAET1E
PFKFB2 RERGL PRR5L CCDC181 KLK1 PSMD12 HYDIN LACTB2 KLRB1 FCER2 ASTE1 SERPINB1 CLN8 POLK SELENOW GSDMA CABYR BEST3 MASTL IGFL4 CCT8 MUSK POM121L2 COQ5 MYBPHL
TEAD2 IFIT1B ARHGEF12 OR4K15 VAPB HEBP1 SPACA1 UGT3A2 ZNF22 IL11RA HBQ1 SELENOT OR8U3 CHCHD1 VWA3B SECISBP2 FGFR1 MRPL44 WDFY1 RIPK2 ABCA6 UGCG ASPN OSR2 CEP135
ADAMTS13 SUDS3 STX19 COMMD10 MYT1 SLC2A9 ECI2 EXOSC4 VPS33B MGP TFB2M CNST BRCA2 PRXL2C FXN PEX14 CCDC66 ITCH VPS25 DEFB107A TMC1 AASDHPPT RRH INTS6L COX7A1
MRPL34 SLC12A6 CUL5 SLC12A9 QRFPR MRPL50 PTGER2 OTUD7A MYB CARD6 ATP5IF1 RCBTB1 MTMR14 SH3D19 ARTN STX5 SINHCAF ODAD2 SLC11A1 CKMT1B ATL3 GPNMB BOLA3 PTPRH SLC9B1
LYSMD4 LDLR CPVL SERINC3 TPK1 PCDHB4 FYN NBR1 CXCR6 PKD1L3 NUBP2 SCGN PCDHA1 RAB27B TLR2 SMYD4 KLRD1 OR5K3 ELK4 TSSK4 FPR1 WFDC9 PIGG PARD6G LCE5A
TMEM207 ANXA1 GCNT3 CCN2 EIF4E ELF2 RSBN1 LINC02560 CASD1 CYP2R1 CPA2 TSG101 SOS1 CD36 TAS2R4 ZNF444 VGLL1 SFTPA2 TAAR9 CD83 CAMK4 MBD4 GCSH CSTPP1 MMP25
LSMEM1 PROK1 ACBD5 MAP2K5-DT ITK OR51L1 ARHGAP29 ANXA11 PHEX ACCSL KCTD4 PCDHA8 MTBP LPA GFAP CFAP107 LRRD1 CGRRF1 PCDHB9 SCGB3A2 SLC45A1 PDE6C RAD17 GCNT1 KIAA1210
COPS2 MED21 TMEM270 ITGB6 CSNK2A2IP BCL2L2 SLPI FCER1A RGS18 TAS2R39 OR8D4 RARB ZSWIM8 DEFB105B TMEM167A MYO6 JMJD1C KRR1 OR1J4 LAMA4 SLC38A11 SNAI2 INTS13 ARHGAP28 SGPP2
NANOS2 ZNF830 CCT6B PEAR1 SH2D1B MAP3K2 CLRN3 PRKAA1 ABHD14A ABHD14B ANKS4B NDN SLC34A2 WSCD2 NNT RRAD NMS NUP50 TMEM94 GLMN PMEL GPAM MFN1 MINPP1 FAIM
SAA4 SYSRN TESMIN ZNF146 XRCC4 ST3GAL4 ODF2L KBTBD6 DEFB110 GLG1 TMEM71 NLRP10 STT3A C4A LRIT2 PPM1D CHCHD6 ST8SIA3 CNOT7 ENO1 CKAP5 NEUROD4 ECHDC1 RBKS SDHAF4
BABAM2 SLK OR8K5 ATP6V0D2 CCDC32 LOC112694756 SLC9A2 BAG6 USP44 PFKM TMEM215 KLKB1 ERMAP TANGO2 CKS1B CNTF CYP4F8 IQCK UBXN11 SND1 TRIM6-TRIM34 MARCHF1 DDX11 DEPDC1 GTF2IRD2B
FYB1 GPR37 PPT1 PIK3C2G FAM246A SCN3A SPAG6 CYP2J2 MAGT1 GNAT3 FBXO47 ACADS OR10X1 FAM3B SLC24A4 NUP160 POU6F2 SLC25A36 EYA1 MSMO1 PECAM1 OR52N4 SLC10A5 OR7A17 BUB1B-PAK6
POLR3E TPH2 CRB1 RGS3 PLET1 BLK BHMT RBM8A FAM174A OR5T3 AWAT1 SEC22B USP9Y RAG2 MYNN REC114 ASPRV1 SLFN5 ZNF217 HLA-DQB2 SLCO6A1 TIMM13 PPP2CB AFDN TBC1D7
OR9G4 TRAP1 ALDH8A1 MEI4 ZBTB14 MS4A4E LGR4 GJD4 SAR1A CST3 PPP1R3A GINS3 OR6C65 ENKUR NLRP1 SUPT3H SVIP PRKCH M1AP SYCE2 OOSP2 SLC25A31 LPL CA5B DELE1
HAND2 MAP2K2 RIOK1 ZRSR2 TUB CD80 SOCS4 PKIG ASB12 GPRC6A PLPPR2 TMEM60 BCL10 OR51Q1 CSF3R LZTS1 DGKE TENT2 DDX18 STK4 PIH1D2 CXCR4 OR4P4 ENAM PDPK1
ENTHD1 MAPK1IP1L TELO2 FGG SERPINA2 OR8U1 ALPP SCOC ADRA1B MANSC4 SEMA6D CD38 DGKB SHLD1 LIMD1 AKAP11 WNK3 OTOA CDH15 SEMA3C DNAJC5G NIPSNAP3A OMD NFYC ZBTB7A
PCDHGB7 PIGK ASB14 RIPPLY3 BEX4 RAB2A IL17F SLC9A7 SRP72 TNRC6B HEPHL1 MEFV SLC40A1 KLHDC9 TBC1D21 PDCL3 YAP1 OR52N1 MED28 SPAG4 YBEY MCM3AP PIR TRAPPC5 MED6
ORM2 OR5AS1 PCDHGA2 CIMIP1 SCAMP3 CTLA4 GPR75-ASB3 GPR75 BAIAP2 DUSP16 ZNF121 WDCP BBOX1 UNC13C OR5D18 PTTG1 LONP1 UXT SAXO1 CEP44 FBXO8 KANSL1 SYNJ2BP ENTPD4 SULF1
EPSTI1 MOGAT2 FASTKD4 MSR1 TRIM26 MZT2B TMX3 KBTBD7 TMED4 NEK4 CD59 GPR143 AWAT2 PDCD1LG2 LLPH TINAGL1 PPP2R2D PNLIPRP1 ZNF205 BRDT CWC25 MYH7 BMP15 ADRA1A ARL11
DCUN1D1 CCDC42 CKAP2 UBE2D3 GATB GAL3ST3 CD207 HYPK SMC4 IFT80 ANKFN1 HGD ARHGEF5 CHCHD4 SUCLG1 LRP1B ACBD6 IL36R SMIM43 UBA2 OR6K6 DMTF1 TSPAN32 SPPL2A PBX4
OR9A2 PNMA6F OR5BS1 MSH3 BRS3 EFCAB6 TSPYL4 OR7G3 CD1D TIGIT SESN3 MS4A7 PARP16 VPS39 COPS3 RBIS SBDS IL36RN FANCL SPAG5 CDC42EP3 CDHR3 CD4 ZXDC MAGEC3
RPN1 PEBP4 SLC60A2 MSX2 PPP1R2B MMAB DISP1 DLC1 ACRV1 LY9 MOB1A UTY CLDN10 BORCS5 DNMT1 C5 TRIM38 VPS4A MIMS1 RNMT GTSF1 URM1 CAMSAP3 TRHR DRC11
PPFIBP1 HTR1A YIPF5 TACR1 CCR5 FMC1-LUC7L2 ZNF791 SFT2D1 CTSF LDHC LAMA1 KLHL5 SPMAP2L DTHD1 PHF11 MCCC2 NUDT11 NEK11 SOWAHC SEPTIN10 TOMM34 FAM32A SRMS FBXO17 RTL8C
AMTN POLR2K OR4F29 OR2K2 FLNA OGFOD2 TP53RK MTCL3 OR6K2 LRRC51 PDCL LAMTOR3 RYK NUTM2F MPEG1 TCF19 PNLDC1 HPGDS SSR2 OXGR1 ACOT9 NFU1 LDOC1 KIF2C ELAPOR1
WASHC4 SPMIP5 RSBN1L SMC1B PYM1 MTCH2 SYT13 UPRT BRIP1 OR5B12 TMEM91 CMC4 CNOT6 NLRP12 NDUFB10 SEC14L2 CHRM4 XCR1 AGBL2 TMEM179B ZNF558 NTRK3 RPF2 SPPL2C RNF17
COPS6 IL33R ZSCAN21 PDCD10 SIN3B TPPP2 GFRA3 TRPM6 CD27 TFDP1 STMP1 GSTM1 KLHDC1 ZNF516 RNF26 TIE1 YIPF4 HSPG2 TCEANC BCAS3 LNX1 ZNF395 TGDS FCHO2 VSIG4
DNAH14 BPIFA1 PRSS2 COL5A2 OR1D2 WEE1 OR2V2 TPRG1 BPIFA3 FUT8 ACTRT3 TLR1 IPCEF1 UGT1A6 IL22RA2 NDRG2 SLC25A17 PLAAT3 KBTBD3 POC5 ANGPT1 CD28 P2RY13 TMBIM1 SLC46A3
TKTL2 TIGD2 RIN3 CACNA2D3 IL9 OR8K1 SPINT4 RALGAPA1 TRIM7 HDAC10 L1CAM GLB1L2 DNAJC12 CCL27 SHMT2 CACNG3 PPIP5K1 MORN4 SERTAD3 BAZ2B MARCHF7 TBCCD1 DNAJB11 RPL27A VIPAS39
ARFGEF3 CELF6 SLC38A3 VARS2 CBY3 SEMA3E BDKRB2 ENO4 CTSC TICRR GPR18 TMEM182 KCNJ16 LANCL2 PGAP1 HOXC6 LMTK1 ART3 FABP2 MRPL45 RIMOC1 LLGL1 PPY OR2W1 OR2J2
COX20 TRMT13 SLC25A39 ZFHX4 CARHSP1 HOOK3 CNPPD1 RETREG2 SRPX PTK6 NPY PRPS1L1 XPOT BCL2L14 MTFR2 FAM221A RPLP2 APOOL ZUP1 LOXL2 CCS ELOB FYCO1 IL4R CPNE1
PHLPP1 MLC1 EID1 OR2T8 FAM114A2 TBC1D22A MFAP3 FBXL19 NFS1 ROMO1 KCNA4 SERPINA9 NOM1 NBDY SELENOI OIP5 EXD2 FICD PTCRA TIAM1 CYTIP NUSAP1 GGT6 LPIN1 SPIC
P2RY14 RBM17 HRNR ASZ1 STAT4 BRCA1 RNF113A STAT1 DKC1 ASAH2 REXO1 HUS1 MOGS ANTXRL IGF1 TBC1D15 MPV17 CNN1 RNF167 SLC25A11 AKR1D1 AIM2 MGAT4D SPATA17 POLR3B
MAK16 SLC36A3 PACRG STK31 TMEM216 PRKN ACER2 SMAD4 RAB17 MYH15 PRR29 ADAMTS20 AKT1S1 BTG1 TMEM223 TMEM243 OR2T7 ERCC3 OR5AR1 FLG FRMPD2 MTURN ASB7 FAM13C NDUFS7
CCDC184 COX11 STXBP4 GGA2 ZNF536 PIGO EVI2A TFAP4 TSPAN33 ANKRD44 TAAR2 CDC20B PIGBOS1 SDHD IQUB PAQR3 ZNF266 CNTN6 PLA2G12A PTPRA AGPAT4 ABCA2 SEPTIN7 BTBD8 APLNR
SMIM3 SYCN ATP2C2 PTCH1 SFRP4 PLSCR4 NME6 TRIM55 DHRS1 NOP9 ERBB2 PCDHA4 ZNF189 ZNF366 TMF1 PTH2R CFAP276 CROT MTR IFT122 FRA10AC1 CDY2A PIK3R5 DENND2A SPTLC3
TMEM219 RSRP1 ARIH2 GKN1 CA14 LIPH EAPP LRRC19 GOLGA4 FSHB DDI1 RXFP1 DCK FABP6 SLC48A1 SPATA16 DEFB128 KCNU1 ING3 COMMD2 MUSTN1 ELP3 TRIM50 NEK3 DDAH1
PEX26 SLC26A8 USP25 CENPC DYM KIF27 PFDN4 CNRIP1 DCN OR5W2 TIMM17A ARMC12 OR56A3 FJX1 CASP12 PXK FOXL1 HAPLN2 KRT39 RASSF4 TNK1 RTKN2 CCDC154 OR4Q3 VSIG1
OR51V1 SMYD3 MFAP5 SRL PCDH17 AATF SP4 RTN2 KRTAP29-1 PRKCSH S100Z LRRC49 SPHK1 RGSL1 PCDHGB6 SLC39A3 CDC45 CLIP3 ANO7 HOPX ANGPTL3 EMC7 PMPCB KDM5B OTOR
KRTAP3-1 LGALS14 OR51T1 CREBRF SYNGAP1 TEX29 OR10S1 CFAP69 ERMN MSANTD2 DDX55 GPR171 SLC15A5 WIPF2 OR6N2 EFCAB14 GPS2 SERPINB13 DHDH CFHR1 TMEM139 DTD2 ZNF345 TDRD9 CDH10
POLDIP3 LRRC74B CCDC89 TACC2 OR5C1 SCCPDH TMEM212 PAN3 DEFB116 GPRC5C ZFYVE27 SPARCL1 GPR34 SLC6A20 ADGRV1 PON1 SNRPE TENT4B CFAP206 NFKB2 PDE6A EXTL3 LY6G5C GABARAPL1 JKAMP
RBBP9 YWHAZ S1PR5 PCP4 CLIC6 UBAP2L TBXAS1 ANKRD40 RPAP3 BOC FBF1 VSNL1 SCO1 DCP2 NUDT21 ZBBX RAB21 ABCC5 SPAG16 FOXD1 HEMK1 ADPRM FBXO25 KMO POLR1B
OR10P1 POGLUT2 DRC11L RPTN ZNF233 LPIN2 IRGC CTAG1B PCTP ANXA9 BMP5 PAX9 ZFYVE1 SEPTIN12 PDLIM3 SELENOO IRAK1BP1 WDR37 PLA2G4C MAP9 ZCCHC4 CAPZB ZBTB12 UNG CSGALNACT2
SPDYE21 SLC39A12 ZNF672 MX1 ALG1 KCTD14 GDPD2 CREB3L2 PRAF2 FLG2 MIS18A BRAF GPR156 FAM186A CTF1 RECK MAPK10 TFEC KLHL40 GHITM EXT1 PSMA2 MRPL32 POU2AF1 AURKA
CSTF1 ECT2 RAPGEF5 EXOC2 SFSWAP PLEKHH2 DPPA3 CSRP1 RPH3AL PLB1 FYTTD1 RUBCN KXD1 FKBP8 HCAR3 PLXNA2 S100A9 IDS TMEM268 PLA2G7 ETV1 CABLES1 SCN2A AK1 TRAT1
TMEM238L SLC10A2 PCDHGA10 PTCHD3 PCDHGA4 FUNDC2 UGT2A3 VDAC2 GBP5 E2F4 HAPSTR1 MDFIC2 CACNA1D LIX1L MED24 DOT1L AQP4 ACAD10 TTLL2 ACTG2 COPA GNGT1 ALKBH8 ELL2 OR5AU1
TXK RNF20 DDB2 SECISBP2L FAM169A GPD2 FAM161B COQ6 GCC1 RTTN TPR FOXJ1 GNL2 ODR4 AMOTL1 RBBP5 OLIG3 EPPIN CLDN8 PCDHGA8 PARN A4GNT PREX2 PGLYRP3 CNNM3
TM7SF3 UBD ARPC1B RAB38 ZMYM5 MAN1A1 CDKAL1 EFCAB13 FHL2 UNC93B1 ACP3 GSKIP RHOXF1 SKA3 MEI1 MRPL57 PCDHB7 FAM3D MDM4 NUTF2 ARFGAP1 PISD HNF4G MRGPRD NUP43
SPAG8 THEMIS VBP1 ALDH3B2 TRMT10A ZBTB24 ARVCF ZNF511 CBX1 BPI COLEC12 NAMPT MOB4 LMNA UBE4A ADGRF4 HAX1 S100A6 CNTNAP2 DPP6 PGGT1B DAW1 OXSM YPEL5 RFLNA
PCDHGB1 ADAM7 USP4 DNAAF10 DTWD1 FAM227B SERPINF2 ERRFI1 RBMS2 PHOX2B TRIML2 THNSL1 RPGRIP1L EPS8 OR13D1 AGTPBP1 FTO FAM178B NAA35 ZNRF1 RPL36AL PMM2 TMEM186 PDGFRB RNF11
SYCP2 MSRB2 PNLIPRP2 PCDHA6 ACMSD CERKL LRRC46 NEUROD1 TGFBRAP1 SLCO4C1 DBR1 CDH9 SLC4A4 TRIM28 ARHGAP9 MACROH2A1 UPK1B PNPO ZC2HC1C DPP4 MEIOC LYZL6 PIGS TNKS2 RASA4B
NAPEPLD KLK12 WDHD1 VWA3A KLRG1 TARS2 LCA5L PLA2G2C A1BG POLR1D EHD1 SLFN11 WDPCP DEFB136 OR5B2 SPINK9 RHOBTB1 ITGA10 MAPK8 TMEM161A CCL23 MIB1 ST6GALNAC1 SYP LIPI
CBR3 MMP27 NFAM1 GTPBP4 CSTF2T CYP4F3 NFASC IFT74 CD24 CDK8 IL2 EPGN ERC1 BCHE TGFB3 E2F7 OR2A25 RGS21 RLIG1 OR56B4 MMACHC CNTN5 VIRMA LUZP2 DNAH12
CLCN7 RUNX2 RBP3 CRTAM MPZL3 CASR ADAMTS17 ASB9 CDH19 NUDT16 GIMD1 AURKB FNBP4 MRLN CDR2L TFAP2B SLC27A4 DPY30 POFUT3 TNFRSF11B DPH2 TP63 ENO2 SARNP DAPP1
UTS2B GK5 TRPC5OS POPDC3 GCDH STK25 PAIP2B CPA4 FKBP6 ECHDC3 COG3 PAGR1 RASEF SCN8A SPIRE2 VAMP1 HEATR3 SPATA45 SIN3A FABP1 INSIG2 GSTK1 MIEF2 ZBTB10 SH3BP5L
UFSP1 DMRT3 TG CLEC4D TCF7L2 TNPO2 RAB35 VHL CALML3 DGUOK MTFR1 TMEM200C COX7B2 CPB1 XKR6 LARS1 SLC35F6 PCBD1 RUBCNL PHYH CHRNA6 BFAR ERAP1 RPRD2 METTL16
TTC8 FSD2 MBLAC1 SMN1 SBK2 CDKN2A DYNC2I2 PTPN21 CMC2 SLC19A3 CENPN TREML2 CRAMP1 PAQR5 DPYSL3 PPM1F NOL7 IER3IP1 AP4S1 PEMT GALNT5 MEIG1 SLC24A1 ALDH3A2 SLC67A1
ULK4 PCDHGB2 LYZL2 RPAP1 SERPINA10 APOBEC1 SULT1B1 DUT DCUN1D4 SNRNP35 KLF4 MDH1B FASTKD2 SYNPO2 A3GALT2 DKK4 WDR74 MFAP4 ANXA13 SKIDA1 OASL ALDH3A1 ERICH1 MTHFD1 SLC9A9
PLPPR5 DCLRE1B METTL21C MSS51 AIG1 MMS22L B4GALNT3 PRR32 PCDH10 CAV3 ICAM2 LVRN HSP90B1 ADAT3 RAB23 CEP152 CSMD2 SMIM10L2B SCARB1 CPNE2 PPP2R5A HCN3 MIDEAS PLA2G4A TIPRL
FTMT ADIPOR2 HERC1 PCDHA11 APAF1 FBXW2 IL22 SLC44A4 TDRD7 MEAK7 SMLR1 KLF1 SNX19 TACC1 CLNS1A PLP2 EGF ZMPSTE24 MED12 SPOPL CALCRL PDCD11 VCAM1 TEX36 B3GALT1
NKX2-5 ATP5MK CFAP299 ASCL4 HOXC12 ERICH3 OGFRL1 TFIP11 OR51F2 EPX GNB2 BIRC3 CORO1A CCZ1B HDAC8 OPALIN SCNN1G MRGPRG MRPS14 SDCBP2 ICOS CHL1 PABPC5 TET1 RNF114
TTC1 IL5RA ACTR1A SUN5 HYAL3 UNC13D OR13F1 TLR7 PDK4 PHF20 ACKR4 NAPG OR5B21 NHLH2 H1-1 MYADML2 PLAC1 OR10W1 HAVCR2 GALNT11 PFKFB4 RPL23 PRRG4 DPEP2NB TES
DNPH1 SMIM8 PHB2 EMG1 POLDIP2 VMA12 SLC25A45 BBS2 FOXK1 SPG11 ASCL3 CCL5 ABCA9 DGCR6L IFT56 MSMP CHST13 CERS4 ZFP69 TCF15 LRRC66 TRIM45 MEIKIN CCDC47 GK2
C3AR1 PPIE RSAD2 PARP11 RBM7 DYNC1LI1 PLA2G4E NDUFA12 DDX1 UMOD PRPF40B FMO1 TNN ATIC NUP98 DHRS2 PGAP2 TPD52L3 UQCRB IKZF2 N4BP2 NPHS2 PDE8B NFE2L3 TYW1
EFCAB12 FARSB TUSC2 YES1 LIPC SMIM13 GLO1 DNAH8 COLGALT2 RBPJL ABCA4 PIGF TPTE SERPINB5 CNTLN GRAP2 KITLG FAM90A19 OR10G2 FGF9 DHFR DNAH5 COX5A MMP14 HMGXB3
ACOXL RNF103-CHMP3 FYRD1 MRPL47 ST3GAL3 SRPK2 ZNF750 ADAM2 LGI4 CSRP2 LRRC3C ATP6V1E1 CSNK2A2 PHLDB2 PES1 FHIP1A SHOC1 HSD17B3 SMARCB1 PRKRIP1 CYP7B1 NEK9 DPAGT1 GORAB PCNA
CENPL RPS6KA5 TM4SF20 DARS2 PSEN1 SLC10A6 GNG10 IMPDH2 GDF10 TMIGD1 CLDND2 PSMB2 SPINK14 POSTN WASF3 FDX2 DNAJC19 ACAN CAPZA1 MS4A8 ELOA RAD51B ACSM1 FNDC7 SVEP1
H2AB2 RBMXL3 MAGOHB RDH11 INTU ETAA1 ACVR1B OR8A1 CLDN7 DAPK1 CYP2E1 XAF1 SDR16C5 MARS1 DNAI7 RP1L1 GP2 TLCD5 THYN1 ACAD8 TRPC7 CBLIF CEL MAP3K19 OR52M1
GET1 SPMIP4 NOAZFP TMX1 FHIP2A SAMSN1 WARS2 G6PC3 OR13C8 OR4F17 ZIC3 CTSS ZKSCAN4 FIGN RTRAF MYZAP PXYLP1 PLOD1 SCARB2 MOB1B EPS8L3 UGT2A2 NPW INTS6 KREMEN1
AVL9 CUL4B TYRP1 DYNC1I1 NUPR1 CELA1 EFNA4 LY6E AARS1 LGI3 NRP2 SKOR1 ATP13A4 RNF148 CHGA TSPAN6 PROX1 RNASE10 MAD1L1 SNAP25 NUDT1 GAB3 RPL35 ZCCHC7 GLT6D1
REP15 ZNF496 DPEP2 TEDDM1 EIF4G1 FASLG OR2L8 STK11IP ITPR1 ELP2 PIH1D1 PLA2G1B ALDH16A1 MBNL1 LINC02268 SLC38A5 KPNA1 OR5AP2 LZTFL1 RWDD2B VAT1L DLX6 EPCIP METTL4 AVPR1A
PDCD2L B4GAT1 ZFP57 ADAM18 RBCK1 ARMCX5 GPRASP1 IMMT CLEC3A PAPOLB CROCC2 ACSL3 OTOP3 PCSK5 OR5D16 CDH23 DEFB103B CTSK NELL1 PKD1L1 OLFM3 KRT28 PKLR DNAJC24 CENPO
PTRHD1 SASH3 SPAST FZR1 TKTL1 ACACA TADA2A CLEC1B APOM SNX10 GRM4 OTOL1 NDUFB8 CHAMP1 CNIH4 ERICH2 USP6NL CCL2 ARSJ ARID3C CA8 ZBTB11 TAGAP MYADM OR10A2
CCNT1 SPMIP11 PALMD ABCC9 ANKRD55 SALL2 SYTL5 GRPEL2 PLK4 CCR3 ALKBH5 SAMD9L TXNL4A CCNB3 CES3 LCA5 CDS2 DIAPH3 PPP6R2 SDF2 HPGD GIMAP4 SH3BGRL2 ERICH5 CTDP1
IFI44 ARID5B AGTR2 NKAIN4 SPINT1 PELI1 ZBP1 RUNX1 C1D MTA3 PIK3CG CIAO3 CMPK1 CKAP2L BMF KRTAP7-1 LPAR4 FXYD7 NOL9 OR51B4 PDE4D OSBPL2 DNAJB1 TMEM98 TECR
GCN1 ZFP42 ZNF697 FANCE FAM229B CEPT1 DRAM2 RIOX2 DCAF17 METTL8 RCAN2 KNL1 TTC29 ZC3H12D MMP3 ST8SIA4 UBE2V2 KRT20 SGIP1 FARSA TMEM70 CAV2 PRPF19 KCND3 GBP2
GTF3A SLC22A13 SHROOM4 CAV1 GPR141 TNFSF10 ADAM28 DNAL4 FCRL1 SMIM17 OR51E2 DSPP AK7 TNNT1 TANK UBB DGAT2L6 FNIP1 SF3B6 LYPD4 TRMT2B CCM2L SCFD1 EDA SPAG1
ZDHHC14 OR1N1 MS4A13 RRS1 CHEK1 SVIL DSG2 FLRT3 DYNLRB1 PRXL2A INTS15 SULT1C4 NHLH1 UBE2Z PTRH2 MRPS15 GORASP2 RDH13 DPH1 SLC11A2 P3R3URF NOP14 BBS9 SSPN ZNF25
USP48 CYTH4 TEX51 CLEC6A SYBU GPR82 CAVIN2 NPB NAT8 TPCN1 DCAF4L2 MAD2L1BP FOXJ3 MOCOS EIF3M ARID1A FAM135B MPP4 SLC7A8 ACVR2A NUP210L RRAGA OR9G9 SLC29A1 UBE3C
ARMC2 PRR30 TTF2 ZNF711 ANAPC1 HGH1 MARCHF6 APLF SLC45A2 PPP3CB ITFG2 DDX27 KLF17 IST1 CAPSL MILR1 HIKESHI TBPL2 F8A1 CRB3 LSM4 EIF3H MYL1 TMEM203 EFHC1
AKR7L SLC66A1 HNRNPA2B1 SPMIP2 ST20-MTHFS FAM86B1 CEBPZ NDUFAF7 DSG3 ZNF329 SEC31B SYTL2 COG1 GEN1 SMC6 CNOT9 PCDHGB5 BRINP1 BGLAP BTBD6 HDAC9 RSPH3 NOP10 RPL39 PYGO2
KCNK1 MICU3 LSM8 ZPR1 RBP1 WNT8B CCDC51 INTS2 TMA7 CDC6 ARL8A CDC25B LRRC52 ST7L PSD4 SCO2 ADD2 EIF3I TMEM234 MYO1F KBTBD12 OR2A4 NUMA1 ATP5F1E SCML4

Set: Foxo3
forkhead box O3. This gene belongs to the forkhead family of transcription factors which are characterized by a distinct forkhead domain. This gene likely functions as a trigger for apoptosis through expression of genes necessary for cell death. Translocation of this gene with the MLL gene is associated with secondary acute leukemia. Alternatively spliced transcript variants encoding the same protein have been observed. [provided by RefSeq, Jul 2008] (NCBI Entrez Gene Database, 2309)
Link: https://ncbi.nlm.nih.gov/gene/56484
